transcription coactivator activity
Mus musculus, miEAA, miRPathDB GO Molecular function mature

microRNAs (10):
mmu-let-7a-5p, mmu-miR-135a-5p, mmu-miR-135b-5p, mmu-miR-206-3p, mmu-miR-222-3p, mmu-miR-23b-3p, mmu-miR-5104, mmu-miR-532-5p, mmu-miR-582-5p, mmu-miR-590-5p
